Disease: atrial heart septal defect
Species: Mus musculus
Database: Alliance of Genome Resources disease annotations
Description: A heart septal defect located in in the septum that separates the two atria of the heart.
Identifier: DOID:1882
Synonyms: atrial septal defect; atrial septal defects; atrioseptal defect; auricular septal defect; congenital atrial septal defect; interatrial septal defect
Parent terms: is a heart septal defect
Child terms with annotated genes: atrioventricular septal defect (13); rapadilino syndrome (1); Holt-Oram syndrome (3); Ritscher-Schinzel syndrome (4); central conducting lymphatic anomaly (2); atrial heart septal defect 1 (4); atrial heart septal defect 2 (1); atrial heart septal defect 3 (1); atrial heart septal defect 4 (1); atrial heart septal defect 5 (1); atrial heart septal defect 6 (1); atrial heart septal defect 7 (1); atrial heart septal defect 8 (1); atrial heart septal defect 9 (1); Oculootofacial Dysplasia (1); Atrial Septal Defect with Atrioventricular Conduction Defects (1)
Evidence codes: IEA electronic annotation

Associated genes (8):
- Bmp4 (bone morphogenetic protein 4): implicated via orthology, IEA based on BMP4 (Hsa)
- Isl1 (ISL1 transcription factor, LIM/homeodomain): implicated via orthology, IEA based on ISL1 (Hsa)
- Myh6 (myosin, heavy polypeptide 6, cardiac muscle, alpha): implicated via orthology, IEA based on MYH6 (Hsa)
- Tbx20 (T-box 20): implicated via orthology, IEA based on TBX20 (Hsa)
- Tbx2 (T-box 2): implicated via orthology, IEA based on TBX2 (Hsa)
- Nkx2-5 (NK2 homeobox 5): implicated via orthology, IEA based on NKX2-5 (Hsa)
- Sos1 (SOS Ras/Rac guanine nucleotide exchange factor 1): implicated via orthology, IEA based on SOS1 (Hsa)
- Gata4 (GATA binding protein 4): implicated via orthology, IEA based on GATA4 (Hsa)

Further genes annotated to more specific terms (27):
- Ccdc22 (coiled-coil domain containing 22)
- Actc1 (actin, alpha, cardiac muscle 1)
- Nr1d2 (nuclear receptor subfamily 1, group D, member 2)
- l11Jus16
- vsd
- Mdfic (MyoD family inhibitor domain containing)
- Recql4 (RecQ protein-like 4)
- Cited2 (Cbp/p300-interacting transactivator, with Glu/Asp-rich carboxy-terminal domain, 2)
- Sall4 (spalt like transcription factor 4)
- avc2
- Txnl4a (thioredoxin-like 4A)
- Tbx5 (T-box 5)
- Dnah11 (dynein, axonemal, heavy chain 11)
- Tll1 (tolloid-like)
- Washc5 (WASH complex subunit 5)
- Mks1 (MKS transition zone complex subunit 1)
- Gata6 (GATA binding protein 6)
- Glyr1 (glyoxylate reductase 1 homolog (Arabidopsis))
- Vps35l (VPS35 endosomal protein sorting factor like)
- Ntf3 (neurotrophin 3)
- Dpysl5 (dihydropyrimidinase-like 5)
- Ptcra (pre T cell antigen receptor alpha)
- Creld1 (cysteine-rich with EGF-like domains 1)
- avc3
- Ephb4 (Eph receptor B4)
- Ccn1 (cellular communication network factor 1)
- Ift172 (intraflagellar transport 172)
